Familial pseudohyperkalemia ORPHA:90044
Homo sapiens, Enrichr library Orphanet Augmented 2021

Set type: genes associated with a disease
Resource: http://www.orphadata.org/

Genes (101):
- AADAT (aminoadipate aminotransferase)
- AARS1 (alanyl-tRNA synthetase 1)
- ABCB6 (ATP binding cassette subfamily B member 6 (LAN blood group))
- ADCY6 (adenylate cyclase 6)
- ALDH4A1 (aldehyde dehydrogenase 4 family member A1)
- ANKRD13B (ankyrin repeat domain 13B)
- ARHGAP39 (Rho GTPase activating protein 39)
- ASAP3 (ArfGAP with SH3 domain, ankyrin repeat and PH domain 3)
- B4GALNT1 (beta-1,4-N-acetyl-galactosaminyltransferase 1)
- B4GALT2 (beta-1,4-galactosyltransferase 2)
- B4GAT1 (beta-1,4-glucuronyltransferase 1)
- B9D1 (B9 domain containing 1)
- BAMBI (BMP and activin membrane bound inhibitor)
- BCAR1 (BCAR1 scaffold protein, Cas family member)
- CAP2 (cyclase associated actin cytoskeleton regulatory protein 2)
- CASKIN2 (CASK interacting protein 2)
- CBS (cystathionine beta-synthase)
- CD276 (CD276 molecule)
- CDC42BPA (CDC42 binding protein kinase alpha)
- CDR2L (cerebellar degeneration related protein 2 like)
- CEP170B (centrosomal protein 170B)
- CHPF (chondroitin polymerizing factor)
- CNOT12 (CCR4-NOT transcription complex subunit 12)
- CTTN (cortactin)
- CTXN1 (cortexin 1)
- DAG1 (dystroglycan 1)
- DBNDD1 (dysbindin domain containing 1)
- DDR1 (discoidin domain receptor tyrosine kinase 1)
- DHCR24 (24-dehydrocholesterol reductase)
- DHCR7 (7-dehydrocholesterol reductase)
- DRC4 (dynein regulatory complex subunit 4)
- EPB41L1 (erythrocyte membrane protein band 4.1 like 1)
- FASN (fatty acid synthase)
- FKBP10 (FKBP prolyl isomerase 10)
- GCAT (glycine C-acetyltransferase)
- GNA11 (G protein subunit alpha 11)
- GPC1 (glypican 1)
- GPI (glucose-6-phosphate isomerase)
- GPT2 (glutamic--pyruvic transaminase 2)
- GTF2IRD1 (GTF2I repeat domain containing 1)
- HCN3 (hyperpolarization activated cyclic nucleotide gated potassium channel 3)
- HDLBP (high density lipoprotein binding protein)
- INHA (inhibin subunit alpha)
- KAZALD1 (Kazal type serine peptidase inhibitor domain 1)
- LAMA5 (laminin subunit alpha 5)
- LAMB2 (laminin subunit beta 2)
- LRP5 (LDL receptor related protein 5)
- MACROD1 (mono-ADP ribosylhydrolase 1)
- MAGI1 (membrane associated guanylate kinase, WW and PDZ domain containing 1)
- MAPK8IP1 (mitogen-activated protein kinase 8 interacting protein 1)
- MMP15 (matrix metallopeptidase 15)
- MPDZ (multiple PDZ domain crumbs cell polarity complex component)
- MTSS2 (MTSS I-BAR domain containing 2)
- NCKAP1 (NCK associated protein 1)
- NECAB3 (N-terminal EF-hand calcium binding protein 3)
- NOL3 (nucleolar protein 3)
- NOMO1 (NODAL modulator 1)
- NR2F6 (nuclear receptor subfamily 2 group F member 6)
- NRSN2 (neurensin 2)
- OBSL1 (obscurin like cytoskeletal adaptor 1)
- PACSIN3 (protein kinase C and casein kinase substrate in neurons 3)
- PARD3 (par-3 family cell polarity regulator)
- PC (pyruvate carboxylase)
- PCGF2 (polycomb group ring finger 2)
- PFKM (phosphofructokinase, muscle)
- PHGDH (phosphoglycerate dehydrogenase)
- PIK3R2 (phosphoinositide-3-kinase regulatory subunit 2)
- PIR (pirin)
- PLEKHH3 (pleckstrin homology, MyTH4 and FERM domain containing H3)
- PLXNB1 (plexin B1)
- PLXNB3 (plexin B3)
- POGLUT2 (protein O-glucosyltransferase 2)
- PPFIA3 (PPFI scaffold protein A3)
- PTMS (parathymosin)
- PTPA (protein phosphatase 2 phosphatase activator)
- PTPRF (protein tyrosine phosphatase receptor type F)
- PTPRU (protein tyrosine phosphatase receptor type U)
- PYCR1 (pyrroline-5-carboxylate reductase 1)
- RAC3 (Rac family small GTPase 3)
- RBFOX2 (RNA binding fox-1 homolog 2)
- RHBDF1 (rhomboid 5 homolog 1)
- RTKN (rhotekin)
- SCD (stearoyl-CoA desaturase)
- SIX5 (SIX homeobox 5)
- SLC25A10 (solute carrier family 25 member 10)
- SLC6A9 (solute carrier family 6 member 9)
- SPTBN2 (spectrin beta, non-erythrocytic 2)
- STC2 (stanniocalcin 2)
- TEAD1 (TEA domain transcription factor 1)
- TEAD4 (TEA domain transcription factor 4)
- TMEM198 (transmembrane protein 198)
- TMEM9 (transmembrane protein 9)
- TOM1L1 (target of myb1 like 1 membrane trafficking protein)
- TSPAN9 (tetraspanin 9)
- TUBG1 (tubulin gamma 1)
- TUBG2 (tubulin gamma 2)
- UNC13B (unc-13 homolog B)
- URAHP (urate (hydroxyiso-) hydrolase, pseudogene)
- VPS37D (VPS37D subunit of ESCRT-I)
- WFS1 (wolframin ER transmembrane glycoprotein)
- ZNF205 (zinc finger protein 205)
